Organism: Macaca mulatta
Source: Gene Ontology annotations
Aspect: biological process
Evidence codes: IEA electronic annotation

Genes annotated directly (3):
- NEUROD2 (neuronal differentiation 2): involved in, IEA
- PALM (paralemmin): involved in, IEA
- REST (RE1 silencing transcription factor): involved in, IEA

GO term: cellular response to electrical stimulus
Any process that results in a change in state or activity of a cell (in terms of movement, secretion, enzyme production, gene expression, etc.) as a result of an electrical stimulus.
Identifier: GO:0071257
Parent terms: is a response to electrical stimulus; is a cellular response to abiotic stimulus
